microRNA family: miR-376-3p
Species: Homo sapiens
Database: TargetScan Human 7.2
Method: predicted from conserved seed matches in 3' UTRs; 8mer sites are usually the strongest, then 7mer-m8 and 7mer-A1

Predicted targets whose best site is 7mer-a1 (58):
- HCN1 (hyperpolarization activated cyclic nucleotide gated potassium channel 1)
- HYCC2 (hyccin PI4KA lipid kinase complex subunit 2)
- LDAH (lipid droplet associated hydrolase)
- UBE2W (ubiquitin conjugating enzyme E2 W)
- PARD6B (par-6 family cell polarity regulator beta)
- FGFR1 (fibroblast growth factor receptor 1)
- MFSD6 (major facilitator superfamily domain containing 6)
- GPC4 (glypican 4)
- GALNTL6 (polypeptide N-acetylgalactosaminyltransferase like 6)
- SENP2 (SUMO specific peptidase 2)
- KLF15 (KLF transcription factor 15)
- KLF12 (KLF transcription factor 12)
- HERPUD1 (homocysteine inducible ER protein with ubiquitin like domain 1)
- MELK (maternal embryonic leucine zipper kinase)
- C8orf44-SGK3 (C8orf44-SGK3 readthrough)
- RNF20 (ring finger protein 20)
- SEMA4C (semaphorin 4C)
- SP1 (Sp1 transcription factor)
- RASA1 (RAS p21 protein activator 1)
- HOXC8 (homeobox C8)
- AAK1 (AP2 associated kinase 1)
- IPPK (inositol-pentakisphosphate 2-kinase)
- TET1 (tet methylcytosine dioxygenase 1)
- BEND6 (BEN domain containing 6)
- NAA50 (N-alpha-acetyltransferase 50, NatE catalytic subunit)
- CDK5R1 (cyclin dependent kinase 5 regulatory subunit 1)
- SGK3 (serum/glucocorticoid regulated kinase family member 3)
- STRN3 (striatin 3)
- WNT2B (Wnt family member 2B)
- ZFP69B (ZFP69 zinc finger protein B)
- IPMK (inositol polyphosphate multikinase)
- CCNJ (cyclin J)
- PDS5A (PDS5 cohesin associated factor A)
- NIPAL1 (NIPA like domain containing 1)
- ELF1 (E74 like ETS transcription factor 1)
- ZC3H4 (zinc finger CCCH-type containing 4)
- DSC1 (desmocollin 1)
- SLC7A11 (solute carrier family 7 member 11)
- ATG2A (autophagy related 2A)
- NUFIP2 (nuclear FMR1 interacting protein 2)
- BTAF1 (B-TFIID TATA-box binding protein associated factor 1)
- METTL21A (methyltransferase 21A, HSPA lysine)
- HIF1A (hypoxia inducible factor 1 subunit alpha)
- TFCP2L1 (transcription factor CP2 like 1)
- ITGB8 (integrin subunit beta 8)
- AIFM1 (apoptosis inducing factor mitochondria associated 1)
- WIPI2 (WD repeat domain, phosphoinositide interacting 2)
- SATB1 (SATB homeobox 1)
- ZBTB10 (zinc finger and BTB domain containing 10)
- CLVS2 (clavesin 2)
- GRM5 (glutamate metabotropic receptor 5)
- TBX20 (T-box transcription factor 20)
- ENPEP (glutamyl aminopeptidase)
- STON2 (stonin 2)
- SENP6 (SUMO specific peptidase 6)
- KATNBL1 (katanin regulatory subunit B1 like 1)
- PIK3R1 (phosphoinositide-3-kinase regulatory subunit 1)
- SNX27 (sorting nexin 27)

Predicted targets whose best site is 7mer-m8 (73):
- ABRAXAS2 (abraxas 2, BRISC complex subunit)
- ANK2 (ankyrin 2)
- BNC1 (basonuclin zinc finger protein 1)
- CAPZA1 (capping actin protein of muscle Z-line subunit alpha 1)
- CASP8 (caspase 8)
- CCDC120 (coiled-coil domain containing 120)
- CCDC144A (coiled-coil domain containing 144A)
- CDH6 (cadherin 6)
- CEBPB (CCAAT enhancer binding protein beta)
- CHD9 (chromodomain helicase DNA binding protein 9)
- COPS7A (COP9 signalosome subunit 7A)
- CRIP3 (cysteine rich protein 3)
- CUX2 (cut like homeobox 2)
- DCAF5 (DDB1 and CUL4 associated factor 5)
- DCP1A (decapping mRNA 1A)
- DDB2 (damage specific DNA binding protein 2)
- DLX5 (distal-less homeobox 5)
- DOK1 (docking protein 1)
- DUSP18 (dual specificity phosphatase 18)
- DYRK2 (dual specificity tyrosine phosphorylation regulated kinase 2)
- ELP5 (elongator acetyltransferase complex subunit 5)
- EN2 (engrailed homeobox 2)
- ENAH (ENAH actin regulator)
- FAM131B (family with sequence similarity 131 member B)
- FOXJ3 (forkhead box J3)
- GAB1 (GRB2 associated binding protein 1)
- GPC6 (glypican 6)
- GPX8 (glutathione peroxidase 8 (putative))
- GRIN2A (glutamate ionotropic receptor NMDA type subunit 2A)
- GRIN3A (glutamate ionotropic receptor NMDA type subunit 3A)
- HBEGF (heparin binding EGF like growth factor)
- HDDC2 (HD domain containing 2)
- HELZ (helicase with zinc finger)
- HES5 (hes family bHLH transcription factor 5)
- IL1RAPL1 (interleukin 1 receptor accessory protein like 1)
- IMPG1 (interphotoreceptor matrix proteoglycan 1)
- INSIG2 (insulin induced gene 2)
- IP6K1 (inositol hexakisphosphate kinase 1)
- JCAD (junctional cadherin 5 associated)
- KIAA0825 (KIAA0825)
- KIF24 (kinesin family member 24)
- KLHDC9 (kelch domain containing 9)
- KLHL36 (kelch like family member 36)
- LMBR1 (limb development membrane protein 1)
- MBD5 (methyl-CpG binding domain protein 5)
- MED1 (mediator complex subunit 1)
- MUC19 (mucin 19, oligomeric (gene/pseudogene))
- NABP1 (nucleic acid binding protein 1)
- NDNF (neuron derived neurotrophic factor)
- NDST1 (N-deacetylase and N-sulfotransferase 1)
- NPNT (nephronectin)
- NRP1 (neuropilin 1)
- OPN5 (opsin 5)
- PCDH17 (protocadherin 17)
- PGR (progesterone receptor)
- PITPNM2 (phosphatidylinositol transfer protein membrane associated 2)
- POP1 (POP1 ribonuclease P/MRP subunit)
- PPP1R3F (protein phosphatase 1 regulatory subunit 3F)
- RAD54L2 (RAD54 like 2)
- RBM18 (RNA binding motif protein 18)
- RUVBL1 (RuvB like AAA ATPase 1)
- SEPTIN7 (septin 7)
- SETD7 (SET domain containing 7, histone lysine methyltransferase)
- SLC4A10 (solute carrier family 4 member 10)
- SLC6A1 (solute carrier family 6 member 1)
- SLIT2 (slit guidance ligand 2)
- SPAG9 (sperm associated antigen 9)
- SREK1IP1 (SREK1 interacting protein 1)
- SRSF1 (serine and arginine rich splicing factor 1)
- TMIGD1 (transmembrane and immunoglobulin domain containing 1)
- TSN (translin)
- UBE2D2 (ubiquitin conjugating enzyme E2 D2)
- VASP (vasodilator stimulated phosphoprotein)

Predicted targets whose best site is 8mer (127):
- ABCD2 (ATP binding cassette subfamily D member 2)
- ABI2 (abl interactor 2)
- ADAT2 (adenosine deaminase tRNA specific 2)
- AGO2 (argonaute RISC catalytic component 2)
- AMER2 (APC membrane recruitment protein 2)
- ARMC5 (armadillo repeat containing 5)
- ATP13A3 (ATPase 13A3)
- ATP6V1G1 (ATPase H+ transporting V1 subunit G1)
- BAG4 (BAG cochaperone 4)
- BCL2L11 (BCL2 like 11)
- BEND4 (BEN domain containing 4)
- BMPR2 (bone morphogenetic protein receptor type 2)
- BPTF (bromodomain PHD finger transcription factor)
- BRWD1 (bromodomain and WD repeat domain containing 1)
- BRWD3 (bromodomain and WD repeat domain containing 3)
- CABIN1 (calcineurin binding protein 1)
- CCSER1 (coiled-coil serine rich protein 1)
- CDC123 (cell division cycle 123)
- CDK19 (cyclin dependent kinase 19)
- CLASP2 (cytoplasmic linker associated protein 2)
- CNKSR3 (CNKSR family member 3)
- CNOT2 (CCR4-NOT transcription complex subunit 2)
- CRISPLD1 (cysteine rich secretory protein LCCL domain containing 1)
- CRISPLD2 (cysteine rich secretory protein LCCL domain containing 2)
- CTBP2 (C-terminal binding protein 2)
- DDHD1 (DDHD domain containing 1)
- DLAT (dihydrolipoamide S-acetyltransferase)
- DSCAML1 (DS cell adhesion molecule like 1)
- EBF2 (EBF transcription factor 2)
- EID1 (EP300 interacting inhibitor of differentiation 1)
- EIF4B (eukaryotic translation initiation factor 4B)
- ELOVL7 (ELOVL fatty acid elongase 7)
- EML1 (EMAP like 1)
- ENTPD1 (ectonucleoside triphosphate diphosphohydrolase 1)
- EVA1C (eva-1 homolog C)
- EXOSC10 (exosome component 10)
- EZR (ezrin)
- FBXO11 (F-box protein 11)
- FERMT2 (FERM domain containing kindlin 2)
- FLG2 (filaggrin 2)
- GAL3ST4 (galactose-3-O-sulfotransferase 4)
- GLIPR1 (GLI pathogenesis related 1)
- GLRA3 (glycine receptor alpha 3)
- GPR180 (G protein-coupled receptor 180)
- GPR22 (G protein-coupled receptor 22)
- GRAMD2B (GRAM domain containing 2B)
- GRIK2 (glutamate ionotropic receptor kainate type subunit 2)
- GRIK3 (glutamate ionotropic receptor kainate type subunit 3)
- HAS2 (hyaluronan synthase 2)
- HDAC9 (histone deacetylase 9)
- HNRNPA0 (heterogeneous nuclear ribonucleoprotein A0)
- HUNK (hormonally up-regulated Neu-associated kinase)
- IGF1R (insulin like growth factor 1 receptor)
- IGSF3 (immunoglobulin superfamily member 3)
- JAKMIP2 (janus kinase and microtubule interacting protein 2)
- KCTD20 (potassium channel tetramerization domain containing 20)
- KHDRBS3 (KH RNA binding domain containing, signal transduction associated 3)
- KPNA4 (karyopherin subunit alpha 4)
- KPNB1 (karyopherin subunit beta 1)
- LAMC1 (laminin subunit gamma 1)
- LAYN (layilin)
- LIN9 (lin-9 DREAM MuvB core complex component)
- LNPEP (leucyl and cystinyl aminopeptidase)
- LRIG2 (leucine rich repeats and immunoglobulin like domains 2)
- LRP12 (LDL receptor related protein 12)
- MACROD2 (mono-ADP ribosylhydrolase 2)
- MAN1C1 (mannosidase alpha class 1C member 1)
- MARCHF11 (membrane associated ring-CH-type finger 11)
- MGA (MAX dimerization protein MGA)
- MYH9 (myosin heavy chain 9)
- NDC1 (NDC1 transmembrane nucleoporin)
- NEK10 (NIMA related kinase 10)
- NFKBIZ (NFKB inhibitor zeta)
- NME1-NME2 (NME1-NME2 readthrough)
- OTUD3 (OTU deubiquitinase 3)
- PALS1 (protein associated with LIN7 1, MAGUK p55 family member)
- PAX6 (paired box 6)
- PCDH12 (protocadherin 12)
- PDE8A (phosphodiesterase 8A)
- PDIA6 (protein disulfide isomerase family A member 6)
- PEX12 (peroxisomal biogenesis factor 12)
- PEX5L (peroxisomal biogenesis factor 5 like)
- PGAM5 (PGAM family member 5, mitochondrial serine/threonine protein phosphatase)
- PIK3CB (phosphatidylinositol-4,5-bisphosphate 3-kinase catalytic subunit beta)
- PLAG1 (PLAG1 zinc finger)
- PLEKHA5 (pleckstrin homology domain containing A5)
- POLK (DNA polymerase kappa)
- PON2 (paraoxonase 2)
- PPP1R10 (protein phosphatase 1 regulatory subunit 10)
- PRKACB (protein kinase cAMP-activated catalytic subunit beta)
- PRKCE (protein kinase C epsilon)
- PRKD1 (protein kinase D1)
- PTHLH (parathyroid hormone like hormone)
- PTMA (prothymosin alpha)
- PYGO1 (pygopus family PHD finger 1)
- RAB15 (RAB15, member RAS oncogene family)
- RAPGEFL1 (Rap guanine nucleotide exchange factor like 1)
- RBM41 (RNA binding motif protein 41)
- RBM7 (RNA binding motif protein 7)
- RBMS1 (RNA binding motif single stranded interacting protein 1)
- RHBDL2 (rhomboid like 2)
- RYBP (RING1 and YY1 binding protein)
- SCOC (short coiled-coil protein)
- SEC22A (SEC22 homolog A, vesicle trafficking protein)
- SGMS1 (sphingomyelin synthase 1)
- SIDT2 (SID1 transmembrane family member 2)
- SLC4A4 (solute carrier family 4 member 4)
- SRGAP3 (SLIT-ROBO Rho GTPase activating protein 3)
- STC1 (stanniocalcin 1)
- SUGT1 (SGT1 assembly cochaperone of MIS12 kinetochore complex)
- TEFM (transcription elongation factor, mitochondrial)
- TIAM1 (TIAM Rac1 associated GEF 1)
- TMTC4 (transmembrane O-mannosyltransferase targeting cadherins 4)
- TRIM13 (tripartite motif containing 13)
- TTC33 (tetratricopeptide repeat domain 33)
- USP49 (ubiquitin specific peptidase 49)
- UST (uronyl 2-sulfotransferase)
- VPS13B (vacuolar protein sorting 13 homolog B)
- VPS29 (VPS29 retromer complex component)
- VPS37B (VPS37B subunit of ESCRT-I)
- VPS54 (VPS54 subunit of GARP complex)
- WWTR1 (WW domain containing transcription regulator 1)
- XPR1 (xenotropic and polytropic retrovirus receptor 1)
- ZBTB7A (zinc finger and BTB domain containing 7A)
- ZFHX3 (zinc finger homeobox 3)
- ZNF80 (zinc finger protein 80)
- ZSWIM5 (zinc finger SWIM-type containing 5)
